# MIS18A

Organism: Homo sapiens
Source: miEAA, miRTarBase mature

microRNAs (19):
- hsa-miR-1184
- hsa-miR-1224-3p
- hsa-miR-1260a
- hsa-miR-1260b
- hsa-miR-150-5p
- hsa-miR-24-3p
- hsa-miR-3151-3p
- hsa-miR-3192-3p
- hsa-miR-374a-5p
- hsa-miR-4418
- hsa-miR-452-3p
- hsa-miR-4714-3p
- hsa-miR-505-5p
- hsa-miR-509-3-5p
- hsa-miR-509-5p
- hsa-miR-532-3p
- hsa-miR-6749-3p
- hsa-miR-6814-5p
- hsa-miR-7156-3p
